microRNA set: cytoskeletal anchoring at nuclear membrane
Species: Homo sapiens
Database: miEAA, miRPathDB GO Biological process mature

microRNAs (1):
- hsa-miR-9-5p
